Transcription factor: HNF1A (HNF1 homeobox A)
Species: Homo sapiens
Database: ChEA3 tissue library, adipose
Content: genes co-expressed with the factor in samples of this tissue

Co-expressed genes (300):
GGT6 CRB3 TRPV6 BRSK2 FAM3B SLC30A2 BICDL2 CAMSAP3 PDX1 CBLC IAPP TMPRSS2 HPN CLDN4 KIRREL2 PRSS3P1 SMIM22 KLK1 CELP CHRM3 CTRC KCNK16 SLC39A5 AQP8 KIF12
IL22RA1 PNLIPRP1 GJB1 VTCN1 SERPINA3 CASR RBPJL RP11-331F4.4 CELA2A SERPINA4 REG1CP GUCA1C SST SPINK1 SYCN GCG AQP12B PRSS3P2 GP2 PRSS1 CLPS BHLHA15 REG3G PNLIP PNLIPRP2
AQP12A CTRB2 REG1B INS PRSS2 REG1A CELA3A CTRB1 CEL PLA2G1B CRYBA2 CELA3B GSTA2 CPA2 CUZD1 FOXA3 CPA1 AMY2A CD24 SERPINI2 CELA2B CPB1 OLFM4 CFTR GLS2
PRSS3P5 GNMT PDIA2 TMEM125 AKR7A3 PTF1A CLDN10 ALDOB PPY OVOL2 FGL1 NR0B2 GOLT1A LEFTY1 AMBP DPEP1 PRR15L CHGA C1orf210 G6PC2 KCNJ11 RBBP8NL PROM1 MNX1 CTRL
FAAH2 RAP1GAP SYTL1 SFRP5 TMEM52 RP11-569D9.5 BSPRY GATM KDF1 CELF3 WNK2 KCNJ16 RP11-407N17.3 NPHS1 CLDN3 PKHD1 CFC1 HGD PRSS16 RP11-709P2.1 MFSD6L LLGL2 EPCAM ERICH5 SLC35F3
FXYD2 TACSTD2 SCGB2A1 RHOV AC068831.17 SLC30A8 CHDH TM4SF4 TMED11P ALB MYLK2 RP11-468N14.5 SLC43A1 REG4 PRSS8 RORC TMC4 TPRN NRTN LARGE2 ELF3 PRODH2 SERPINA6 TRIM50 ELMO3
RP11-680E19.2 ELAPOR1 HABP2 KIF1A GC ARHGDIG KRTCAP3 IMPA2 HNF4G RAB25 CHGB SPSB4 ANKRD22 TECPR1 PAIP2B FGFR3 SPINT1 EPO AC243734.1 AP1M2 REG3A LAD1 CCDC198 TMED6 RBP1
EGF HTR3A NKX6-1 ITIH4 CTNND2 CDX2 ABCC8 NEURL3 F11 CHMP4C UGT2B15 GRB7 PGBD5 DUSP26 CDH1 FA2H SYT6 SCML2P1 ONECUT1 UNC5CL MAT1A SHISAL2B RFX6 C1orf116 COMTD1
SDHDP1 CLDN7 SPTBN2 A1CF ERO1B PCSK1N KRT8 NPM2 ESRP2 INAVA BNIP5 PAK6 TBC1D30 HEYL PGGHG RP11-206P5.2 BEGAIN UCN3 ERP27 TTR CYP11B1 CPLX2 ENTREP2 VGF ARSL
PRSS22 CNKSR1 GPRIN2 PALM3 DERL3 CCDC187 GGT1 RNF186 ESRP1 SHC2 CAMK2N2 C10orf120 XBP1 PLEKHS1 GATA4 INPP5J INSM1 FFAR1 ANO9 RP11-599B13.9 SCTR RP11-407P18.1 EDN3 ILDR1 HOMER2
CCNO SLC38A8 FAM174B RASSF6 LMTK3 LSR RP4-809F18.1 PROM2 DEFB1 CEACAM6 RIPK4 CCKBR FEV NHSL3 ERN1 MT1H CXCL17 EHF RASSF7 SLC38A5 ZNF98 HEPACAM2 ZNF710 PCP2 CCDC110
RP5-1187M17.10 SOWAHB RP11-40A7.2 KSR1 FXYD3 SERPINB1 TEX11 CHRNB3 ACY3 SYT8 DLG3 MAGIX ENKD1 SLC8A2 FGFR4 MT1G SLC4A4 NRG4 RAB26 IGFN1 MST1L DDIT4 PRSS3 SYNGR4 RNF43
